# spliceosomal snRNP assembly

Organism: Danio rerio
Source: Gene Ontology annotations
Aspect: biological process
Evidence codes: IBA biological aspect of ancestor; IEA electronic annotation; IMP mutant phenotype; ISS sequence or structural similarity

The aggregation, arrangement and bonding together of one or more snRNA and multiple protein components to form a ribonucleoprotein complex that is involved in formation of the spliceosome.

Genes annotated directly (11):
- smn1 (survival of motor neuron 1, telomeric): involved in, IBA
- sart3 (spliceosome associated factor 3, U4/U6 recycling protein): involved in, IMP PMID:17416673
- gemin7 (gem nuclear organelle associated protein 7): involved in, IBA
- snrpg (small nuclear ribonucleoprotein polypeptide G): involved in, IEA
- gemin2 (gem nuclear organelle associated protein 2): involved in, IEA
- gemin6 (gem nuclear organelle associated protein 6): involved in, IBA
- snrpe (small nuclear ribonucleoprotein polypeptide E): involved in, ISS; IBA
- prmt7 (protein arginine methyltransferase 7): involved in, ISS
- tssc4 (tumor suppressing subtransferable candidate 4): involved in, ISS
- coil (coilin p80): acts upstream of or within, IMP PMID:20357773 | involved in, IBA
- snrpc (small nuclear ribonucleoprotein polypeptide C): involved in, IEA

Further genes annotated to more specific terms (4):
usp4, prpf8, prpf6, prpf31

Identifier: GO:0000387
Parent terms: is a protein-RNA complex assembly; part of mRNA splicing, via spliceosome
Child terms with annotated genes: spliceosomal tri-snRNP complex assembly (5)
